Relations of Homo sapiens MSS51 in curated interaction databases, through Pathway Commons

MSS51 interacts with BEX2 (IntAct/BioGRID) [PMID 32296183]; CCDC187 (BioGRID) [PMID 32296183]; CDKN2D (IntAct/BioGRID) [PMID 32296183]; CEACAM6 (IntAct/BioGRID) [PMID 32296183]; CTNNBIP1 (IntAct/BioGRID) [PMID 32296183]; DNAJB13 (IntAct/BioGRID) [PMID 32296183]; DTX2 (IntAct/BioGRID) [PMID 32296183]; DUX4L9 (IntAct/BioGRID) [PMID 26816005]; FAM90A1 (IntAct/BioGRID) [PMID 32296183]; GEM (IntAct/BioGRID) [PMID 32296183]; HOMER3 (IntAct/BioGRID) [PMID 32296183]; KANK2 (IntAct/BioGRID) [PMID 32296183]; LMO1 (IntAct/BioGRID) [PMID 32296183]; PICK1 (IntAct/BioGRID) [PMID 32296183]; PRR35 (IntAct/BioGRID) [PMID 32296183]; SCNM1 (IntAct/BioGRID) [PMID 32296183]; SEMG1 (IntAct/BioGRID) [PMID 28514442, 33961781]; SEMG2 (IntAct/BioGRID) [PMID 28514442, 33961781]; SMU1 (IntAct/BioGRID) [PMID 32296183]; SNX18 (IntAct/BioGRID) [PMID 32296183]; TFG (IntAct/BioGRID) [PMID 32296183]; TLE5 (IntAct/BioGRID) [PMID 32296183]; TOLLIP (IntAct/BioGRID) [PMID 32296183]; TSGA10IP (IntAct/BioGRID) [PMID 32296183].